Organism: Homo sapiens
Source: DisGeNET, all sources
Class: Disease or Syndrome

Score 0.3 or more (7):
CSF2 CSF3 IFNG NBN PRF1 TERT SBDS

Score 0.1 to 0.3 (2):
PIGA SAMD9L

Score below 0.1, mostly text-mined (3):
EPO, RPS14, TP53

Disease: Hypoplastic anemia
UMLS: C0178416
